microRNA set: blue light photoreceptor activity (GO:0009882)
Species: Homo sapiens
Database: miEAA, GO Annotations indirect mature

microRNAs (110):
- hsa-miR-4793-3p
- hsa-let-7b-5p
- hsa-miR-149-3p
- hsa-miR-6785-5p
- hsa-miR-4728-5p
- hsa-miR-6886-3p
- hsa-miR-2277-3p
- hsa-miR-6799-5p
- hsa-miR-3939
- hsa-miR-1207-3p
- hsa-miR-106b-5p
- hsa-miR-4320
- hsa-miR-6752-3p
- hsa-miR-98-5p
- hsa-miR-3975
- hsa-miR-340-5p
- hsa-miR-4753-5p
- hsa-miR-449b-3p
- hsa-miR-642a-5p
- hsa-miR-324-5p
- hsa-miR-20a-5p
- hsa-miR-4500
- hsa-miR-651-3p
- hsa-miR-6077
- hsa-miR-103b
- hsa-miR-580-5p
- hsa-miR-485-5p
- hsa-miR-4684-5p
- hsa-miR-4735-5p
- hsa-miR-4474-3p
- hsa-miR-7106-5p
- hsa-miR-6730-5p
- hsa-miR-603
- hsa-miR-6778-5p
- hsa-miR-1252-5p
- hsa-miR-1233-5p
- hsa-miR-216b-3p
- hsa-miR-6831-5p
- hsa-miR-6124
- hsa-miR-6825-5p
- hsa-miR-3136-3p
- hsa-miR-4650-3p
- hsa-miR-519d-3p
- hsa-miR-4458
- hsa-miR-6506-5p
- hsa-miR-650
- hsa-miR-938
- hsa-miR-6779-5p
- hsa-miR-8485
- hsa-miR-3689a-3p
- hsa-let-7c-5p
- hsa-miR-6883-5p
- hsa-miR-6892-3p
- hsa-miR-4284
- hsa-miR-370-5p
- hsa-miR-504-5p
- hsa-miR-3974
- hsa-miR-5196-5p
- hsa-miR-5582-5p
- hsa-miR-6812-3p
- hsa-miR-3612
- hsa-let-7d-5p
- hsa-miR-1193
- hsa-miR-6768-3p
- hsa-miR-4496
- hsa-miR-130b-3p
- hsa-miR-17-5p
- hsa-miR-140-3p
- hsa-miR-3130-3p
- hsa-miR-619-5p
- hsa-miR-4533
- hsa-miR-3689c
- hsa-miR-8057
- hsa-let-7f-5p
- hsa-miR-20b-5p
- hsa-miR-7108-5p
- hsa-miR-4747-5p
- hsa-miR-5089-5p
- hsa-miR-24-3p
- hsa-miR-532-3p
- hsa-miR-4263
- hsa-miR-3188
- hsa-miR-6134
- hsa-miR-10b-5p
- hsa-miR-7155-3p
- hsa-miR-4643
- hsa-let-7i-5p
- hsa-miR-6734-3p
- hsa-miR-2467-5p
- hsa-miR-3689b-3p
- hsa-miR-6884-5p
- hsa-let-7g-5p
- hsa-miR-513a-5p
- hsa-miR-10a-5p
- hsa-miR-1273h-5p
- hsa-miR-130b-5p
- hsa-let-7a-5p
- hsa-miR-6780a-5p
- hsa-miR-93-5p
- hsa-miR-33a-5p
- hsa-miR-8064
- hsa-miR-3927-3p
- hsa-miR-6069
- hsa-miR-30b-3p
- hsa-miR-576-5p
- hsa-miR-2276-5p
- hsa-let-7e-5p
- hsa-miR-4649-3p
- hsa-miR-186-3p
- hsa-miR-18a-3p
